Organism: Homo sapiens
Source: miEAA, miRBase Cluster precursor

microRNAs (2):
hsa-mir-3914-1 hsa-mir-3914-2

microRNA set: chr7 71307672 71307768
